Organism: Mus musculus
Source: miEAA, NPInter mature

microRNAs (7):
mmu-miR-196b-5p, mmu-miR-491-5p, mmu-miR-7003-5p, mmu-miR-98-5p, mmu-miR-196a-5p, mmu-miR-493-3p, mmu-miR-190a-5p

microRNA set: Il4
